microRNA: gga-miR-6654-3p
Species: Gallus gallus
Database: miRDB v6.0
Method: targets predicted by MirTarget, scored from 50 to 100; a score above 80 is most likely real

Predicted targets, score 80 to 90 (87):
- ACAP3 (ArfGAP with coiled-coil, ankyrin repeat and PH domains 3)
- AKAIN1 (A-kinase anchor inhibitor 1)
- ALDH6A1 (aldehyde dehydrogenase 6 family member A1)
- AMN1 (antagonist of mitotic exit network 1 homolog)
- ANP32B (acidic (leucine-rich) nuclear phosphoprotein 32 family, member B)
- ASXL2 (additional sex combs like 2, transcriptional regulator)
- AUH (AU RNA binding methylglutaconyl-CoA hydratase)
- BCL7A (BAF chromatin remodeling complex subunit BCL7A)
- BICD2 (BICD cargo adaptor 2)
- BICDL1 (BICD family like cargo adaptor 1)
- BIN2 (bridging integrator 2)
- CCNT2 (cyclin T2)
- CDC45 (cell division cycle 45)
- CDK10 (cyclin dependent kinase 10)
- CEP128 (centrosomal protein 128)
- CFAP20 (cilia and flagella associated protein 20)
- CHAF1B (chromatin assembly factor 1 subunit B)
- CMAS (cytidine monophosphate N-acetylneuraminic acid synthetase)
- CPEB3 (cytoplasmic polyadenylation element binding protein 3)
- CRH (corticotropin releasing hormone)
- CYP2U1 (cytochrome P450 family 2 subfamily U member 1)
- DDX6 (DEAD-box helicase 6)
- DHCR24 (24-dehydrocholesterol reductase)
- DOCK11 (dedicator of cytokinesis 11)
- DOT1L (DOT1 like histone lysine methyltransferase)
- DPP8 (dipeptidyl peptidase 8)
- EIF3B (eukaryotic translation initiation factor 3 subunit B)
- EIF4ENIF1 (eukaryotic translation initiation factor 4E nuclear import factor 1)
- EIF4H (eukaryotic translation initiation factor 4H)
- ELOVL5 (ELOVL fatty acid elongase 5)
- ENOX2 (ecto-NOX disulfide-thiol exchanger 2)
- EPHA10 (EPH receptor A10)
- HCFC2 (host cell factor C2)
- HS3ST3A1 (heparan sulfate-glucosamine 3-sulfotransferase 3B1)
- IBTK (inhibitor of Bruton tyrosine kinase)
- IFITM10 (interferon induced transmembrane protein 10)
- INO80D (INO80 complex subunit D)
- KIAA1958 (KIAA1958)
- LOC100857573 (dual specificity protein phosphatase 13 isoform MDSP-like)
- LOC100858626 (AN1-type zinc finger protein 2B-like)
- LOC107049580 (bolA-like protein 1)
- LRRN1 (leucine rich repeat neuronal 1)
- MAN2A1 (mannosidase alpha class 2A member 1)
- MAP1LC3A (microtubule associated protein 1 light chain 3 alpha)
- MAU2 (MAU2 sister chromatid cohesion factor)
- MBNL1 (muscleblind like splicing regulator 1)
- MCRIP1 (MAPK regulated corepressor interacting protein 1)
- MDM2 (MDM2 proto-oncogene)
- METTL4 (methyltransferase like 4)
- MFSD10 (major facilitator superfamily domain containing 10)
- MMRN1 (multimerin 1)
- NAA15 (N(alpha)-acetyltransferase 15, NatA auxiliary subunit)
- NDUFA10 (NADH:ubiquinone oxidoreductase subunit A10)
- NR2C2AP (nuclear receptor 2C2 associated protein)
- PAIP2B (poly(A) binding protein interacting protein 2B)
- PDCD6IP (programmed cell death 6 interacting protein)
- PDXK (pyridoxal (pyridoxine, vitamin B6) kinase)
- PIGW (phosphatidylinositol glycan anchor biosynthesis class W)
- PRKG1 (protein kinase, cGMP-dependent, type I)
- RAD18 (RAD18, E3 ubiquitin protein ligase)
- RNASEH2B (ribonuclease H2 subunit B)
- RNF151 (ring finger protein 151)
- SAMD4A (sterile alpha motif domain containing 4A)
- SERP1 (stress associated endoplasmic reticulum protein 1)
- SETBP1 (SET binding protein 1)
- SGCD (sarcoglycan delta)
- SH3GLB2 (SH3 domain containing GRB2 like, endophilin B2)
- SLC1A4 (solute carrier family 1 member 4)
- SLC6A6 (solute carrier family 6 member 6)
- SMARCD1 (SWI/SNF related, matrix associated, actin dependent regulator of chromatin, subfamily d, member 1)
- SMPDL3A (sphingomyelin phosphodiesterase acid like 3A)
- SNRNP35 (small nuclear ribonucleoprotein U11/U12 subunit 35)
- SRGAP2 (SLIT-ROBO Rho GTPase activating protein 2)
- SS18L1 (SS18L1, nBAF chromatin remodeling complex subunit)
- SUDS3 (SDS3 homolog, SIN3A corepressor complex component)
- TBC1D4 (TBC1 domain family member 4)
- THSD1 (thrombospondin type 1 domain containing 1)
- TM4SF4 (transmembrane 4 L six family member 4)
- TMEM144 (transmembrane protein 144)
- TMEM159 (transmembrane protein 159)
- TMEM41B (transmembrane protein 41B)
- UQCRC2 (ubiquinol-cytochrome c reductase core protein II)
- USP20 (ubiquitin specific peptidase 20)
- VPS36 (vacuolar protein sorting 36 homolog)
- WNK1 (WNK lysine deficient protein kinase 1)
- ZBTB34 (zinc finger and BTB domain containing 34)
- ZDHHC3 (zinc finger DHHC-type containing 3)

Predicted targets, score 90 to 100 (48):
- ABI2 (abl interactor 2)
- ANKRD13C (ankyrin repeat domain 13C)
- ARHGDIA (Rho GDP dissociation inhibitor alpha)
- ATXN7L1 (ataxin 7 like 1)
- BICD1 (BICD cargo adaptor 1)
- BMT2 (base methyltransferase of 25S rRNA 2 homolog)
- C1orf198 (C1orf198 homolog)
- CASC4 (cancer susceptibility candidate 4)
- CHL1 (cell adhesion molecule L1 like)
- COG3 (component of oligomeric golgi complex 3)
- COL4A3 (collagen type IV alpha 3 chain)
- EXPH5 (exophilin 5)
- FUBP1 (far upstream element binding protein 1)
- GAN (gigaxonin)
- GAS7 (growth arrest specific 7)
- GPHN (gephyrin)
- HIVEP2 (HIVEP zinc finger 2)
- HLF (HLF, PAR bZIP transcription factor)
- KAT7 (lysine acetyltransferase 7)
- KLF9 (Kruppel like factor 9)
- KPNA1 (karyopherin subunit alpha 1)
- MAEL (maelstrom spermatogenic transposon silencer)
- MRPL3 (mitochondrial ribosomal protein L3)
- MTUS2 (microtubule associated tumor suppressor candidate 2)
- NAV2 (neuron navigator 2)
- NDFIP2 (Nedd4 family interacting protein 2)
- NR4A3 (nuclear receptor subfamily 4 group A member 3)
- NUDCD2 (NudC domain containing 2)
- PAICS (phosphoribosylaminoimidazole carboxylase and phosphoribosylaminoimidazolesuccinocarboxamide synthase)
- PAK3 (p21 (RAC1) activated kinase 3)
- PHACTR1 (phosphatase and actin regulator 1)
- PPP1R3B (protein phosphatase 1 regulatory subunit 3B)
- RIC1 (RIC1 homolog, RAB6A GEF complex partner 1)
- SLC44A5 (solute carrier family 44 member 5)
- SLC45A4 (solute carrier family 45 member 4)
- SNX8 (sorting nexin 8)
- SOS2 (SOS Ras/Rho guanine nucleotide exchange factor 2)
- SRSF2 (serine and arginine rich splicing factor 2)
- STC2 (stanniocalcin 2)
- STK4 (serine/threonine kinase 4)
- SUMO1 (small ubiquitin-like modifier 1)
- TMEM33 (transmembrane protein 33)
- TNFSF13B (tumor necrosis factor superfamily member 13b)
- TPRKB (TP53RK binding protein)
- TRAF2 (TNF receptor associated factor 2)
- XKR6 (XK related 6)
- ZDHHC14 (zinc finger DHHC-type containing 14)
- ZDHHC17 (zinc finger DHHC-type containing 17)

Transcript models since retired from RefSeq, score 80 or more (72):
XM_015288813 XM_015289365 XM_015275348 XM_015293903 XM_015298990 XM_004943543 XM_004937722 XM_015288805 XM_015276601 XM_015284199 XM_015298171 XM_015293906 XM_015298170 XM_015276224 XM_015298167 XM_015300937 XM_015274146 XM_015298164 XM_015278444 XM_015296363 XM_004937731 XM_015277612 XM_015292116 XM_015278981 XM_015293904
XM_015293090 XM_015279527 XM_015287541 XM_015295122 XM_015294344 XM_015292568 XM_015295220 XM_015281532 XM_015284200 XM_004942662 XM_015275702 XM_015298169 XM_425086 XM_015293910 XM_015280698 XM_015295121 XM_015288794 XM_015289364 XM_417937 XM_004937900 XM_015298168 XM_015275351 XM_004938794 XM_015288466 XM_015291659
XM_015285099 XM_015278117 XM_015275780 XM_015288799 XM_015276817 XM_015288465 XM_004948153 XM_004941321 XM_004943365 XM_004937723 XM_424684 XM_015279848 XM_015278708 XM_015298166 XM_015290375 XM_015298163 XM_004944560 XM_004948010 XM_004937725 XM_015296151 XM_015295215 XM_015280140
